GO term: protein autophosphorylation
Species: Xenopus laevis
Database: Gene Ontology annotations
Description: The phosphorylation by a protein of one or more of its own amino acid residues (cis-autophosphorylation), or residues on an identical protein (trans-autophosphorylation).
Identifier: GO:0046777
Synonyms: protein amino acid autophosphorylation
Parent terms: is a protein phosphorylation
Aspect: biological process
Evidence codes: IDA direct assay; IMP mutant phenotype; ISS sequence or structural similarity; TAS traceable author statement

Genes annotated directly (6):
- mastl.L (microtubule associated serine/threonine kinase like L homeolog): acts upstream of or within, TAS PMID:16600872
- igf1r.S (insulin like growth factor 1 receptor S homeolog): acts upstream of or within, IDA PMID:1847619; IDA PMID:9492024
- aurka.L (aurora kinase A L homeolog): acts upstream of or within, IMP PMID:9454730
- insr.L (insulin receptor L homeolog): acts upstream of or within, IDA PMID:1847619; IMP PMID:7537849
- mos.L (MOS proto-oncogene, serine/threonine kinase L homeolog): acts upstream of or within, IDA PMID:8224161
- stk10.S (serine/threonine kinase 10 S homeolog): acts upstream of or within, IDA PMID:9831560

Genes annotated directly: acts upstream of or within, ISS (6):
aurka.S ulk3.L dyrk1a.S ephb1.S melk.L stk11.L
